Organism: Mus musculus
Source: MSigDB 2026.2.Mm, Mammalian Phenotype Ontology

Members (60):
- Foxn3 (forkhead box N3)
- Prrx1 (paired related homeobox 1)
- Sox11 (SRY (sex determining region Y)-box 11)
- Tcof1 (treacle ribosome biogenesis factor 1)
- Vax1 (ventral anterior homeobox 1)
- Mks1 (MKS transition zone complex subunit 1)
- Fuz (fuzzy planar cell polarity protein)
- Arl6 (ADP-ribosylation factor-like 6)
- Baz1b (bromodomain adjacent to zinc finger domain, 1B)
- Hyal2 (hyaluronoglucosaminidase 2)
- Bnc2 (basonuclin zinc finger protein 2)
- Ift140 (intraflagellar transport 140)
- Eya1 (EYA transcriptional coactivator and phosphatase 1)
- Prkra (protein kinase, interferon inducible double stranded RNA dependent activator)
- Wnt9a (WNT family member 9A)
- Ednra (endothelin receptor type A)
- Lmna (lamin A)
- Tnfsf11 (tumor necrosis factor (ligand) superfamily, member 11)
- Fgfrl1 (fibroblast growth factor receptor-like 1)
- Gata3 (GATA binding protein 3)
- Zic3 (zinc finger protein of the cerebellum 3)
- Vps25 (vacuolar protein sorting 25)
- Dlg1 (discs large MAGUK scaffold protein 1)
- Fgf18 (fibroblast growth factor 18)
- Asxl1 (ASXL transcriptional regulator 1)
- Edn1 (endothelin 1)
- Satb2 (special AT-rich sequence binding protein 2)
- Nabp2 (nucleic acid binding protein 2)
- Crkl (Crk like proto-oncogene, adaptor protein)
- Gsc (goosecoid homeobox)
- Cdk10 (cyclin dependent kinase 10)
- Aldh1a3 (aldehyde dehydrogenase family 1, subfamily A3)
- Chrd (chordin)
- Mn1 (Mn1 proto-oncogene, transcriptional regulator)
- Tmem67 (transmembrane protein 67)
- Trps1 (transcriptional repressor GATA binding 1)
- Zfhx4 (zinc finger homeodomain 4)
- Rpgrip1l (Rpgrip1-like)
- Tbx1 (T-box 1)
- Zeb1 (zinc finger E-box binding homeobox 1)
- Smad2 (SMAD family member 2)
- Nkx3-2 (NK3 homeobox 2)
- Ece1 (endothelin converting enzyme 1)
- Cplane1 (ciliogenesis and planar polarity effector 1)
- Col2a1 (collagen, type II, alpha 1)
- Gas1 (growth arrest specific 1)
- Itgb1 (integrin beta 1 (fibronectin receptor beta))
- Crebbp (CREB binding protein)
- Runx2 (runt related transcription factor 2)
- Acvr2a (activin receptor IIA)
- Ptch1 (patched 1)
- Egfr (epidermal growth factor receptor)
- Memo1 (mediator of cell motility 1)
- Alx1 (ALX homeobox 1)
- Dlx5 (distal-less homeobox 5)
- Ifitm5 (interferon induced transmembrane protein 5)
- Prdm16 (PR domain containing 16)
- Gcn1 (GCN1 activator of EIF2AK4)
- Sc5d (sterol-C5-desaturase)
- Gpc3 (glypican 3)

Gene list: MP_FACIAL_BONE_HYPOPLASIA
decrease in the number of normal cells in normal arrangement in a facial bone, typically resulting in decreased size
Exact source: MP:0030386
